# mitochondrial electron transport, succinate to ubiquinone

Organism: Caenorhabditis elegans
Source: Gene Ontology annotations
Aspect: biological process
Evidence codes: IBA biological aspect of ancestor; IEA electronic annotation; IMP mutant phenotype

The transfer of electrons from succinate to ubiquinone that occurs during oxidative phosphorylation, mediated by the multisubunit enzyme known as complex II.

Genes annotated directly (5):
- mev-1 (Succinate dehydrogenase cytochrome b560 subunit, mitochondrial): involved in, IMP PMID:16920626; IBA; IEA
- sdha-1 (Succinate dehydrogenase): involved in, IBA
- sdha-2 (Succinate dehydrogenase): involved in, IBA
- sdhd-1 (Putative succinate dehydrogenase): involved in, IBA
- Y57A10A.29 (Succinate dehydrogenase assembly factor 2, mitochondrial): involved in, IBA; IEA

Identifier: GO:0006121
Synonyms: mitochondrial electron transport, succinate to coenzyme Q; oxidative phosphorylation, succinate to ubiquinone
Parent terms: is a aerobic electron transport chain; part of mitochondrial ATP synthesis coupled electron transport
